Organism: Homo sapiens
Source: Harmonizome dataset TISSUES Text-mining Tissue Protein Expression Evidence Scores
Set type: tissue
Association: protein-tissue associations from automated text-mining of biomedical literature
Measurement: association by text-mining

Genes (50):
- PDYN (prodynorphin)
- PENK (proenkephalin)
- TAC1 (tachykinin precursor 1)
- PPP1R1B (protein phosphatase 1 regulatory inhibitor subunit 1B)
- PLXND1 (plexin D1)
- SLC35D3 (solute carrier family 35 member D3)
- DRD2 (dopamine receptor D2)
- SEMA3E (semaphorin 3E)
- GAD1 (glutamate decarboxylase 1)
- GAD2 (glutamate decarboxylase 2)
- ARPP19 (cAMP regulated phosphoprotein 19)
- FOS (Fos proto-oncogene, AP-1 transcription factor subunit)
- GPR6 (G protein-coupled receptor 6)
- PDE10A (phosphodiesterase 10A)
- TH (tyrosine hydroxylase)
- PVALB (parvalbumin)
- TMTC1 (transmembrane O-mannosyltransferase targeting cadherins 1)
- ANKRD2 (ankyrin repeat domain 2)
- SLC32A1 (solute carrier family 32 member 1)
- ADCY2 (adenylate cyclase 2)
- PDE1B (phosphodiesterase 1B)
- PTBP1 (polypyrimidine tract binding protein 1)
- GRIA4 (glutamate ionotropic receptor AMPA type subunit 4)
- PDP1 (pyruvate dehydrogenase phosphatase catalytic subunit 1)
- GRIN1 (glutamate ionotropic receptor NMDA type subunit 1)
- NPS (neuropeptide S)
- CHAT (choline O-acetyltransferase)
- ISL1 (ISL LIM homeobox 1)
- DRD1 (dopamine receptor D1)
- HTT (huntingtin)
- SNCG (synuclein gamma)
- SST (somatostatin)
- GRM7 (glutamate metabotropic receptor 7)
- GRM5 (glutamate metabotropic receptor 5)
- HOMER1 (homer scaffold protein 1)
- CALB1 (calbindin 1)
- ARPP21 (cAMP regulated phosphoprotein 21)
- GRIA1 (glutamate ionotropic receptor AMPA type subunit 1)
- NRTN (neurturin)
- EBF1 (EBF transcription factor 1)
- TACR3 (tachykinin receptor 3)
- CASK (calcium/calmodulin dependent serine protein kinase)
- TMEM11 (transmembrane protein 11)
- DRD3 (dopamine receptor D3)
- CNR1 (cannabinoid receptor 1)
- GRIK1 (glutamate ionotropic receptor kainate type subunit 1)
- CPB1 (carboxypeptidase B1)
- OPRM1 (opioid receptor mu 1)
- HNMT (histamine N-methyltransferase)
- FOSB (FosB proto-oncogene, AP-1 transcription factor subunit)

Set: striatonigral neuron
Neuron projecting from the corpus striatum to the substantia nigra. (BRENDA Tissue and Enzyme Source Ontology, BTO_0004776)
